Organism: Candida albicans SC5314
Source: Candida Genome Database phenotype annotations

Genes whose perturbation gives this phenotype (1):
- GEI1: null, homozygous diploid, classical genetics, increased protease excretion PMID:42557784

Further genes annotated to more specific terms (4):
CDR2, CWH8, IRF1, RTA2

Phenotype: chemical compound excretion: increased
The excretion from the cell of a specified chemical compound.
Child terms with annotated genes: chemical compound excretion: increased (farnesol) (1); chemical compound excretion: increased (dihydrosphingosine) (1); chemical compound excretion: increased (riboflavin) (1); chemical compound excretion: increased (berberine) (1)
